Organism: Mus musculus
Source: Alliance of Genome Resources disease annotations
Evidence codes: IEA electronic annotation

Associated genes (1):
- Smad4 (SMAD family member 4): implicated via orthology, IEA based on SMAD4 (Hsa)

Disease: juvenile polyposis-hereditary hemorrhagic telangiectasia syndrome
A syndrome characterized by hamartomatous polyps in the gastrointestinal tract, telangiectases of the skin, and oral and nasal mucosa, epistaxis, and arteriovenous malformations of the lungs, liver, brain, and gastrointestinal tract that has material basis in heterozygous mutation in the SMAD4 gene on chromosome 18q21.2.
Identifier: DOID:0111543
Synonyms: generalized juvenile polyposis with pulmonary arteriovenous malformation; hereditary hemorrhagic telangiectasia with juvenile polyposis coli; JP/HHT SYNDROME; JP-HHT; JPHHT Syndrome; JPHT
Parent terms: is a juvenile polyposis syndrome; is a hereditary hemorrhagic telangiectasia
